Organism: Caenorhabditis elegans
Source: Gene Ontology annotations
Aspect: molecular function
Evidence codes: IBA biological aspect of ancestor; IEA electronic annotation

Genes annotated directly (1):
- acl-6: enables, IEA; IBA

GO term: glycerol-3-phosphate O-acyltransferase activity
Catalysis of the reaction: an acyl-CoA + sn-glycerol 3-phosphate = a 1-acyl-sn-glycero-3-phosphate + CoA.
Identifier: GO:0004366
Parent terms: is a acyltransferase activity, transferring groups other than amino-acyl groups
